# Papillary renal cell carcinoma, sporadic

Organism: Homo sapiens
Source: DisGeNET, all sources
Class: Neoplastic Process

Score 0.3 or more (1):
MET

Score 0.1 to 0.3 (11):
ARAF, BRAF, CDKN2A, ERBB2, FGFR3, MTOR, HRAS, PIK3CA, RHEB, TP53, FBXW7

Score below 0.1, mostly text-mined (5):
CDC34 HIF1A UBE2K UBE2S SETD2

UMLS: C1336078
